GO term: termination of RNA polymerase III transcription
Species: Macaca mulatta
Database: Gene Ontology annotations
Description: A transcription termination process that completes the production of a primary RNA polymerase II transcript. RNA polymerase III has an intrinsic ability to terminate transcription upon incorporation of at least 4 contiguous U residues.
Identifier: GO:0006386
Synonyms: RNA polymerase III transcription termination; transcription termination from Pol III promoter; transcription termination from RNA polymerase III promoter
Parent terms: is a DNA-templated transcription termination; part of transcription by RNA polymerase III
Aspect: biological process
Evidence codes: IBA biological aspect of ancestor; IEA electronic annotation

Genes annotated directly (1):
- POLR3K (RNA polymerase III subunit K): involved in, IEA; IBA

Genes annotated directly: involved in, IEA (12):
- POLR1C (RNA polymerase I and III subunit C)
- POLR2E (RNA polymerase II, I and III subunit E)
- POLR2F (RNA polymerase II, I and III subunit F)
- POLR2H (RNA polymerase II, I and III subunit H)
- POLR3A (RNA polymerase III subunit A)
- POLR3B (RNA polymerase III subunit B)
- POLR3C (RNA polymerase III subunit C)
- POLR3D (RNA polymerase III subunit D)
- POLR3E (RNA polymerase III subunit E)
- POLR3F (RNA polymerase III subunit F)
- POLR3G (RNA polymerase III subunit G)
- POLR3H (RNA polymerase III subunit H)
